Compound: CAY10762
Species: Homo sapiens
Database: Probes & Drugs

Targets (4):
- MGLL (monoglyceride lipase): cellular pActivity 6.88
- FAAH (fatty acid amide hydrolase): biochemical pActivity 5.03
- ABHD6 (abhydrolase domain containing 6, acylglycerol lipase): cellular pActivity 5.45
- CASP3 (caspase 3): biochemical pActivity 4.73
